Organism: Gallus gallus
Source: Gene Ontology annotations
Aspect: biological process
Evidence codes: IEA electronic annotation

Genes annotated directly: involved in, IEA (5):
BMP2 DLL1 FRS2 FZD7 SOX6

GO term: negative regulation of cardiac muscle cell differentiation
Any process that stops, prevents or reduces the frequency, rate or extent of cardiac muscle cell differentiation.
Identifier: GO:2000726
Synonyms: negative regulation of cardiomyocyte differentiation
Parent terms: is a negative regulation of striated muscle cell differentiation; is a negative regulation of cardiocyte differentiation; is a regulation of cardiac muscle cell differentiation
Regulates: negatively regulates cardiac muscle cell differentiation
